# ubiquitin-modified histone reader activity

Organism: Rattus norvegicus
Source: Gene Ontology annotations
Aspect: molecular function
Evidence codes: IBA biological aspect of ancestor; ISO sequence orthology; ISS sequence or structural similarity

A histone reader that recognizes a histone bearing a ubiquinated lysine residue.

Genes annotated directly (2):
- Uimc1 (ubiquitin interaction motif containing 1): enables, IBA; ISO
- Dnajc2 (DnaJ heat shock protein family (Hsp40) member C2): enables, ISS; ISO

Genes annotated directly: enables, ISO (5):
Ccdc38 Jarid2 Rnf169 Tp53bp1 Usp15

Identifier: GO:0061649
Synonyms: ubiquitin modification-dependent histone binding
Parent terms: is a ubiquitin-modified protein reader activity; is a histone reader activity
